Cell type: Cancer cell, Undefined, Anaplastic large cell lymphoma
Species: Homo sapiens
Database: CellMarker 2.0
Cell Ontology: CL:0001064
Papers: Fusion transcripts FYN-TRAF3IP2 and KHDRBS1-LCK hijack T cell receptor signaling in peripheral T-cell lymphoma, not otherwise specified. Nature communications 2021 (PMID 34140493)
Tissue: Undefined
Condition: Anaplastic large cell lymphoma

Marker genes (2):
- BATF3 (basic leucine zipper ATF-like transcription factor 3): experiment (PMID 34140493)
- TMOD1 (tropomodulin 1): experiment (PMID 34140493)
